Organism: Homo sapiens
Source: Enrichr library DisGeNET
Set type: genes associated with a disease
Resource: https://www.disgenet.org

Genes (16):
AGPAT4, SYTL3, SERAC1, APOE, LPAL2, PLG, DSCAML1, TAGAP, FNDC1, SLC22A1, SNX9, PACRG-AS1, IGF2R, PRKN, LPA, SLC22A3

Gene list: Lipoprotein (a) measurement
